# positive regulation of cilium movement

Organism: Homo sapiens
Source: Harmonizome dataset GO Biological Process Annotations 2023
Set type: biological process
Association: gene-biological process associations from curated gene annotations
Measurement: association by literature curation

Any process that increases the rate, frequency, or extent of cilium movement, the directed, self-propelled movement of a cilium. (Gene Ontology, GO_0003353)

Genes (7):
- TACR1 (tachykinin receptor 1)
- CFAP69 (cilia and flagella associated protein 69)
- PGAM4 (phosphoglycerate mutase family member 4)
- TAC4 (tachykinin precursor 4)
- TACR2 (tachykinin receptor 2)
- TACR3 (tachykinin receptor 3)
- RNASE10 (ribonuclease A family member 10 (inactive))

Link: http://amigo.geneontology.org/amigo/term/GO_0003353
